SVOP (Homo sapiens): relations recorded in curated interaction databases

SVOP interacts with CCR2 (IntAct/BioGRID) [PMID 28298427]; CLK1 (BioGRID) [PMID 26167880]; CREB3 (IntAct) [PMID 31515488]; CYSLTR2 (IntAct/BioGRID) [PMID 28298427]; FXYD6 (IntAct/BioGRID) [PMID 32296183]; GLP1R (BioGRID) [PMID 23864651]; PSMD14 (BioGRID) [PMID 30745168]; TAAR1 (IntAct/BioGRID) [PMID 28298427].